GO term: U3 snoRNA binding
Species: Arabidopsis thaliana
Database: Gene Ontology annotations
Description: Binding to a U3 small nucleolar RNA.
Identifier: GO:0034511
Parent terms: is a snoRNA binding
Aspect: molecular function
Evidence codes: IBA biological aspect of ancestor; IEA electronic annotation

Genes annotated directly (6):
- AT4G28200 (U3 small nucleolar RNA-associated-like protein): enables, IBA
- TOZ (Transducin family protein / WD-40 repeat family protein): enables, IBA
- NOF1 (U3 small nucleolar RNA-associated protein): enables, IEA; IBA
- AT3G11964 (RIBOSOMAL RNA PROCESSING 5): enables, IBA
- EMB2271 (Transducin/WD40 repeat-like superfamily protein): enables, IEA; IBA
- YAO (Transducin/WD40 repeat-like superfamily protein): enables, IEA; IBA
